Relations of Homo sapiens PYGO1 in MSigDB transcription factor motif sets, through Pathway Commons

PYGO1 has its expression controlled by CEBPA; LEF1; POU2F1.